# skin hemorrhage

Organism: Mus musculus (genes given as human orthologs)
Source: Harmonizome dataset MPO Gene-Phenotype Associations
Set type: phenotype
Association: gene-phenotype associations from phenotyping studies of knockout mice
Measurement: association by various assays depending on phenotype

bleeding into the skin (Mammalian Phenotype Ontology, MP_0011514)

Genes (16):
ADM, AIP, CLEC1B, F2, FBLN1, FERMT3, FGA, GAB1, GPR4, HSPG2, ITGB3, PDGFRB, RAMP2, SCG5, SELP, TREML1

Link: http://www.informatics.jax.org/searches/Phat.cgi?id=MP:0011514
